Organism: Xenopus laevis
Source: Gene Ontology annotations
Aspect: biological process
Evidence codes: IEA electronic annotation

Genes annotated directly (3):
- aldh1l2.L (aldehyde dehydrogenase 1 family member L2 L homeolog): acts upstream of or within, IEA
- aldh1l2.S (aldehyde dehydrogenase 1 family member L2 S homeolog): acts upstream of or within, IEA
- aldh1l1.L (aldehyde dehydrogenase 1 family member L1 L homeolog): acts upstream of or within, IEA

Further genes annotated to more specific terms (7):
- mthfd1.L (methylenetetrahydrofolate dehydrogenase (NADP+ dependent) 1, methenyltetrahydrofolate cyclohydrolase, formyltetrahydrofolate synthetase L homeolog)
- mthfd1l.L (methylenetetrahydrofolate dehydrogenase (NADP+ dependent) 1 like L homeolog)
- mthfr.L (methylenetetrahydrofolate reductase (NAD(P)H) L homeolog)
- mthfr.S (methylenetetrahydrofolate reductase (NAD(P)H) S homeolog)
- shmt1.L (serine hydroxymethyltransferase 1 (soluble) L homeolog)
- shmt2.L (serine hydroxymethyltransferase 2 (mitochondrial) L homeolog)
- shmt2.S (serine hydroxymethyltransferase 2 (mitochondrial) S homeolog)

GO term: one-carbon metabolic process
The chemical reactions and pathways involving the transfer of one-carbon units in various oxidation states.
Identifier: GO:0006730
Synonyms: one carbon metabolic process; one carbon metabolism; one-carbon metabolism; one-carbon transfer metabolic process; one-carbon transfer metabolism
Parent terms: is a small molecule metabolic process
Child terms with annotated genes: tetrahydrofolate interconversion (7)
